# peptide hormone processing

Organism: Homo sapiens
Source: Gene Ontology annotations
Aspect: biological process
Evidence codes: IBA biological aspect of ancestor; IDA direct assay; IEA electronic annotation; ISS sequence or structural similarity; NAS non-traceable author statement; TAS traceable author statement

The generation of a mature peptide hormone by posttranslational processing of a prohormone.

Genes annotated directly (14):
- SCG5 (secretogranin V): involved in, ISS; IEA
- PCSK4 (proprotein convertase subtilisin/kexin type 4): involved in, IBA
- BACE2 (beta-secretase 2): involved in, NAS PMID:10749877
- PCSK7 (proprotein convertase subtilisin/kexin type 7): involved in, NAS PMID:9341152
- PCSK1 (proprotein convertase subtilisin/kexin type 1): involved in, ISS; IBA; IEA
- CORIN (corin, serine peptidase): involved in, IDA PMID:10880574; IDA PMID:21518754; IEA
- EEF1AKMT4-ECE2 (EEF1AKMT4-ECE2 readthrough): involved in, IEA
- PCSK5 (proprotein convertase subtilisin/kexin type 5): involved in, IDA PMID:8901832; IBA; IEA
- PCSK6 (proprotein convertase subtilisin/kexin type 6): involved in, IDA PMID:9242664; IBA; IEA
- ECE2 (endothelin converting enzyme 2): involved in, IDA PMID:11718899; IEA
- ECE1 (endothelin converting enzyme 1): involved in, IDA PMID:7864876; IBA; IEA
- PCSK2 (proprotein convertase subtilisin/kexin type 2): involved in, IDA PMID:28719828; IDA PMID:8879041; ISS; IBA; 1 more
- FURIN (furin, paired basic amino acid cleaving enzyme): involved in, IDA PMID:9242664; IBA
- PCSK1N (proprotein convertase subtilisin/kexin type 1 inhibitor): involved in, IEA; IBA

Genes annotated directly: involved in, TAS (4):
- BCHE (butyrylcholinesterase)
- DPP4 (dipeptidyl peptidase 4)
- MBOAT4 (membrane bound ghrelin O-acyltransferase MBOAT4)
- PLA2G7 (phospholipase A2 group VII)

Further genes annotated to more specific terms (21):
CTSG, ACE2, CTSL, ADAM10, SLC30A8, CPA3, CTSZ, PRCP, REN, ATP6AP2, CMA1, P4HB, SLC30A5, MEP1A, ERO1B, PREP, ANPEP, YIPF5, MME, ENPEP, ACE

Identifier: GO:0016486
Parent terms: is a hormone metabolic process; is a signaling receptor ligand precursor processing
Child terms with annotated genes: angiotensin maturation (13); insulin processing (7); enkephalin processing (2); islet amyloid polypeptide processing (1); endothelin maturation (1); epidermal growth factor receptor ligand maturation (2); glucagon processing (1)
